congenital nonspherocytic hemolytic anemia
Rattus norvegicus, Rat Genome Database disease ontology annotations

Any one of a group of congenital hemolytic anemias in which there is no abnormal hemoglobin or spherocytosis and in which there is a defect of glycolysis in the erythrocyte. Common causes include deficiencies in GLUCOSE-6-PHOSPHATE ISOMERASE; PYRUVATE KINASE; and GLUCOSE-6-PHOSPHATE DEHYDROGENASE.

Identifier: DOID:2861
Synonyms: chronic nonspherocytic hemolytic anemia; CNSHA; congenital nonspherocytic hemolytic anaemia; hereditary nonspherocytic hemolytic anaemia; hereditary nonspherocytic hemolytic anemia; HNSHA
Parent terms: is a congenital hemolytic anemia
Child terms with annotated genes: triosephosphate isomerase deficiency (1); congenital nonspherocytic hemolytic anemia 1 (2); congenital nonspherocytic hemolytic anemia 3 (1); congenital nonspherocytic hemolytic anemia 4 (1); congenital nonspherocytic hemolytic anemia 5 (1); congenital nonspherocytic hemolytic anemia 8 (1); congenital nonspherocytic hemolytic anemia 9 (1); congenital nonspherocytic hemolytic anemia 10 (2); congenital nonspherocytic hemolytic anemia 2 (2); Heinz body anemia (4); congenital nonspherocytic hemolytic anemia 7 (1); congenital nonspherocytic hemolytic anemia 6 (1); favism (3)
Evidence codes: ISO sequence orthology; ISS sequence or structural similarity

Genes annotated directly (8):
- Nt5c3a (5'-nucleotidase, cytosolic IIIA): ISO from CTD PMID:16672222
- Pklr (pyruvate kinase L/R): ISO PMID:11054094; ISO PMID:1536957; ISO PMID:7949104; 1 more
- Tpi1 (triosephosphate isomerase 1): ISO from CTD PMID:8503454
- Hbb-b1 (hemoglobin, beta adult major chain): ISO from ClinVar
- Gpi (glucose-6-phosphate isomerase): ISO PMID:17041899; ISO PMID:8417789; ISO PMID:9446754; 1 more
- Hk1 (hexokinase 1): ISO PMID:11783948; ISO PMID:7655856
- G6pd (glucose-6-phosphate dehydrogenase): ISO from CTD PMID:10666231; ISO from ClinVar PMID:1303182; ISO PMID:1999409; 1 more
- Ak1 (adenylate kinase 1): ISO PMID:17662886

Further genes annotated to more specific terms (10):
Gclc Cask Hba-a1 Gsr Ikbkg Gata1 Ntrk1 Hba-a2 Gss Zmiz1
